Organism: Homo sapiens
Source: TFLink, small- and large-scale evidence (part 4 of 5)

Targets, continued:
PHF2, PHF20, PHF20L1, PHF21A, PHF21B, PHF23, PHF24, PHF3, PHF5A, PHF6, PHF7, PHF8, PHGDH, PHGR1, PHIP, PHKA1, PHKA2, PHKB, PHKG1, PHKG2, PHLDA1, PHLDA2, PHLDA3, PHLDB1, PHLDB2,
PHLDB3, PHLPP1, PHLPP2, PHOSPHO1, PHOSPHO2, PHOX2B, PHPT1, PHRF1, PHTF1, PHTF2, PHYH, PHYHD1, PHYHIP, PHYHIPL, PHYKPL, PI16, PI4K2A, PI4K2B, PI4KA, PI4KB, PIANP, PIAS1, PIAS2, PIAS3, PIAS4,
PIBF1, PICALM, PICK1, PID1, PIDD1, PIERCE1, PIERCE2, PIEZO1, PIEZO2, PIF1, PIGA, PIGB, PIGBOS1, PIGC, PIGF, PIGG, PIGH, PIGK, PIGL, PIGM, PIGN, PIGO, PIGP, PIGQ, PIGS,
PIGT, PIGU, PIGV, PIGW, PIGX, PIGY, PIGZ, PIH1D1, PIH1D2, PIK3AP1, PIK3C2A, PIK3C2B, PIK3C2G, PIK3C3, PIK3CA, PIK3CB, PIK3CD, PIK3CG, PIK3IP1, PIK3R1, PIK3R2, PIK3R3, PIK3R4, PIK3R5, PIK3R6,
PIKFYVE, PILRA, PIM1, PIM2, PIM3, PIMREG, PIN1, PIN4, PINK1, PINLYP, PINX1, PIP4K2A, PIP4K2B, PIP4K2C, PIP4P1, PIP4P2, PIP5K1A, PIP5K1B, PIP5K1C, PIP5KL1, PIPOX, PIR, PISD, PITHD1, PITPNA,
PITPNB, PITPNC1, PITPNM1, PITPNM2, PITPNM3, PITRM1, PITX1, PITX2, PITX3, PIWIL1, PIWIL2, PIWIL4, PJA1, PJA2, PJVK, PKD1, PKD1L1, PKD1L2, PKD1L3, PKD2, PKD2L2, PKDCC, PKHD1L1, PKIA, PKIB,
PKIG, PKLR, PKM, PKMYT1, PKN1, PKN2, PKN3, PKNOX1, PKNOX2, PKP1, PKP2, PKP3, PKP4, PLA2G12A, PLA2G15, PLA2G1B, PLA2G4A, PLA2G4B, PLA2G4C, PLA2G4D, PLA2G4E, PLA2G4F, PLA2G5, PLA2G6, PLA2G7,
PLA2R1, PLAA, PLAAT1, PLAAT2, PLAAT3, PLAAT4, PLAAT5, PLAC1, PLAC8, PLAC8L1, PLAC9, PLAG1, PLAGL1, PLAGL2, PLAT, PLAU, PLAUR, PLB1, PLBD1, PLBD2, PLCB1, PLCB2, PLCB3, PLCB4, PLCD1,
PLCD3, PLCD4, PLCG1, PLCG2, PLCH1, PLCH2, PLCL1, PLCL2, PLCXD1, PLCXD2, PLCXD3, PLD1, PLD2, PLD3, PLD5, PLD6, PLEC, PLEK2, PLEKHA1, PLEKHA2, PLEKHA3, PLEKHA4, PLEKHA5, PLEKHA6, PLEKHA7,
PLEKHA8, PLEKHB1, PLEKHB2, PLEKHD1, PLEKHF1, PLEKHF2, PLEKHG1, PLEKHG2, PLEKHG3, PLEKHG4, PLEKHG4B, PLEKHG5, PLEKHG6, PLEKHH1, PLEKHH2, PLEKHH3, PLEKHJ1, PLEKHM1, PLEKHM2, PLEKHM3, PLEKHN1, PLEKHO1, PLEKHO2, PLEKHS1, PLGRKT,
PLIN1, PLIN2, PLIN3, PLIN4, PLIN5, PLK1, PLK2, PLK3, PLK4, PLLP, PLOD1, PLOD2, PLOD3, PLP1, PLP2, PLPBP, PLPP1, PLPP2, PLPP3, PLPP4, PLPP5, PLPP6, PLPP7, PLPPR1, PLPPR2,
PLPPR4, PLRG1, PLS1, PLS3, PLSCR1, PLSCR2, PLSCR3, PLSCR4, PLTP, PLVAP, PLXDC1, PLXDC2, PLXNA1, PLXNA2, PLXNA3, PLXNA4, PLXNB1, PLXNB2, PLXNB3, PLXNC1, PLXND1, PM20D1, PM20D2, PMAIP1, PMEL,
PMEPA1, PMF1, PMFBP1, PML, PMM1, PMM2, PMP2, PMP22, PMPCA, PMPCB, PMS1, PMS2, PMVK, PNCK, PNISR, PNKD, PNKP, PNLDC1, PNLIPRP1, PNMA1, PNMA2, PNMA3, PNMA8A, PNMA8B, PNMA8C,
PNMT, PNN, PNO1, PNOC, PNP, PNPLA1, PNPLA2, PNPLA3, PNPLA4, PNPLA6, PNPLA7, PNPLA8, PNPO, PNPT1, PNRC1, PNRC2, POC1A, POC1B, POC1B-GALNT4, POC5, PODN, PODNL1, PODXL, PODXL2, POF1B,
POFUT1, POFUT2, POFUT3, POFUT4, POGK, POGLUT1, POGLUT2, POGLUT3, POGZ, POLA1, POLA2, POLB, POLD1, POLD2, POLD3, POLD4, POLDIP2, POLDIP3, POLE, POLE2, POLE3, POLE4, POLG, POLG2, POLH,
POLI, POLK, POLL, POLM, POLN, POLQ, POLR1A, POLR1B, POLR1C, POLR1D, POLR1E, POLR1F, POLR1G, POLR1H, POLR2A, POLR2B, POLR2C, POLR2D, POLR2E, POLR2F, POLR2G, POLR2H, POLR2I, POLR2J, POLR2J2,
POLR2J3, POLR2K, POLR2L, POLR2M, POLR3A, POLR3B, POLR3C, POLR3D, POLR3E, POLR3F, POLR3G, POLR3GL, POLR3H, POLR3K, POLRMT, POM121, POM121C, POM121L12, POM121L2, POMC, POMGNT1, POMGNT2, POMK, POMP, POMT1,
POMT2, POMZP3, PON2, PON3, POP1, POP4, POP5, POP7, POPDC1, POPDC2, POPDC3, POR, PORCN, POSTN, POT1, POTEF, POTEG, POTEH, POU2AF1, POU2AF2, POU2F1, POU2F2, POU2F3, POU3F1, POU3F2,
POU3F3, POU4F1, POU4F2, POU5F1, POU6F1, POU6F2, PP2D1, PPA1, PPA2, PPAN, PPARA, PPARD, PPARG, PPARGC1A, PPARGC1B, PPAT, PPCDC, PPCS, PPDPF, PPDPFL, PPEF1, PPEF2, PPFIA1, PPFIA2, PPFIA3,
PPFIA4, PPFIBP1, PPFIBP2, PPHLN1, PPIA, PPIAL4D, PPIB, PPIC, PPID, PPIE, PPIF, PPIG, PPIH, PPIL1, PPIL2, PPIL3, PPIL4, PPIL6, PPIP5K2, PPL, PPM1A, PPM1B, PPM1D, PPM1E, PPM1F,
PPM1G, PPM1H, PPM1J, PPM1K, PPM1L, PPM1M, PPM1N, PPME1, PPOX, PPP1CA, PPP1CB, PPP1CC, PPP1R10, PPP1R11, PPP1R12A, PPP1R12B, PPP1R12C, PPP1R13B, PPP1R13L, PPP1R14B, PPP1R14C, PPP1R14D, PPP1R15A, PPP1R15B, PPP1R16A,
PPP1R16B, PPP1R18, PPP1R1A, PPP1R1B, PPP1R1C, PPP1R2, PPP1R21, PPP1R26, PPP1R2C, PPP1R35, PPP1R36, PPP1R37, PPP1R3B, PPP1R3C, PPP1R3D, PPP1R3E, PPP1R3F, PPP1R3G, PPP1R42, PPP1R7, PPP1R8, PPP1R9A, PPP1R9B, PPP2CA, PPP2CB,
PPP2R1A, PPP2R1B, PPP2R2A, PPP2R2B, PPP2R2C, PPP2R2D, PPP2R3A, PPP2R3B, PPP2R3C, PPP2R5A, PPP2R5B, PPP2R5C, PPP2R5D, PPP2R5E, PPP3CA, PPP3CB, PPP3CC, PPP3R1, PPP4C, PPP4R1, PPP4R2, PPP4R3A, PPP4R3B, PPP4R4, PPP5C,
PPP5D1P, PPP6C, PPP6R1, PPP6R2, PPP6R3, PPRC1, PPT1, PPT2, PPTC7, PPWD1, PQBP1, PRAC1, PRAC2, PRADC1, PRAF2, PRAG1, PRAM1, PRAME, PRC1, PRCC, PRCD, PRCP, PRDM1, PRDM10, PRDM11,
PRDM13, PRDM15, PRDM16, PRDM2, PRDM4, PRDM5, PRDM6, PRDM8, PRDM9, PRDX1, PRDX2, PRDX3, PRDX4, PRDX5, PRDX6, PREB, PRELID1, PRELID2, PRELID3A, PRELID3B, PREP, PREPL, PREX1, PREX2, PRF1,
PRG4, PRH1, PRICKLE1, PRICKLE2, PRICKLE3, PRICKLE4, PRIM1, PRIM2, PRIMA1, PRIMPOL, PRKAA1, PRKAA2, PRKAB1, PRKAB2, PRKACA, PRKACB, PRKAG1, PRKAG2, PRKAG3, PRKAR1A, PRKAR1B, PRKAR2A, PRKAR2B, PRKCA, PRKCB,
PRKCD, PRKCE, PRKCG, PRKCH, PRKCI, PRKCQ, PRKCSH, PRKCZ, PRKD1, PRKD2, PRKD3, PRKDC, PRKG1, PRKG2, PRKN, PRKRA, PRKRIP1, PRKX, PRLHR, PRLR, PRMT1, PRMT2, PRMT2IP, PRMT3, PRMT5,
PRMT6, PRMT7, PRMT8, PRMT9, PRND, PRNP, PROC, PROCA1, PROCR, PROK2, PROKR1, PROM1, PROM2, PRORP, PROS1, PROSER1, PROSER2, PROSER3, PROX1, PRP4K, PRPF18, PRPF19, PRPF3, PRPF31, PRPF38A,
PRPF38B, PRPF39, PRPF4, PRPF40A, PRPF40B, PRPF6, PRPF8, PRPH, PRPS1, PRPS1L1, PRPS2, PRPSAP1, PRPSAP2, PRR11, PRR12, PRR13, PRR14, PRR14L, PRR15, PRR15L, PRR16, PRR18, PRR19, PRR23A, PRR25,
PRR27, PRR29, PRR3, PRR34, PRR36, PRR4, PRR5, PRR5-ARHGAP8, PRR5L, PRR7, PRR9, PRRC1, PRRC2A, PRRC2B, PRRC2C, PRRG1, PRRG2, PRRG3, PRRG4, PRRT1, PRRT1B, PRRT2, PRRT3, PRRT4, PRRX1,
PRRX2, PRSS12, PRSS16, PRSS21, PRSS22, PRSS23, PRSS27, PRSS3, PRSS35, PRSS36, PRSS37, PRSS45P, PRSS48, PRSS50, PRSS51, PRSS53, PRSS54, PRSS56, PRSS8, PRTFDC1, PRTG, PRTN3, PRUNE1, PRUNE2, PRX,
PRXL2A, PRXL2B, PRXL2C, PSAP, PSAPL1, PSAT1, PSCA, PSD, PSD2, PSD3, PSD4, PSEN1, PSEN2, PSENEN, PSG2, PSG6, PSG7, PSIP1, PSKH1, PSKH2, PSMA1, PSMA2, PSMA3, PSMA4, PSMA5,
PSMA6, PSMA7, PSMA8, PSMB1, PSMB10, PSMB2, PSMB3, PSMB4, PSMB5, PSMB6, PSMB7, PSMB8, PSMB9, PSMC1, PSMC2, PSMC3, PSMC3IP, PSMC4, PSMC5, PSMC6, PSMD1, PSMD10, PSMD11, PSMD12, PSMD13,
PSMD14, PSMD2, PSMD3, PSMD4, PSMD5, PSMD6, PSMD7, PSMD8, PSMD9, PSME1, PSME2, PSME3, PSME3IP1, PSME4, PSMF1, PSMG1, PSMG2, PSMG3, PSMG4, PSORS1C1, PSPC1, PSPH, PSRC1, PSTK, PSTPIP1,
PSTPIP2, PTAFR, PTAR1, PTBP1, PTBP2, PTBP3, PTCD1, PTCD2, PTCD3, PTCH1, PTCH2, PTCHD1, PTCHD4, PTDSS1, PTDSS2, PTEN, PTER, PTF1A, PTGDR, PTGDS, PTGER1, PTGER2, PTGER3, PTGER4, PTGES,
PTGES2, PTGES3, PTGES3L, PTGFR, PTGFRN, PTGIR, PTGIS, PTGR1, PTGR2, PTGR3, PTGS1, PTGS2, PTH1R, PTHLH, PTK2, PTK2B, PTK6, PTK7, PTMA, PTMS, PTN, PTOV1, PTP4A1, PTP4A2, PTP4A3,
PTPA, PTPDC1, PTPMT1, PTPN1, PTPN11, PTPN12, PTPN13, PTPN14, PTPN18, PTPN2, PTPN20, PTPN21, PTPN22, PTPN23, PTPN3, PTPN4, PTPN5, PTPN6, PTPN7, PTPN9, PTPRA, PTPRB, PTPRC, PTPRCAP, PTPRD,
PTPRE, PTPRF, PTPRG, PTPRH, PTPRJ, PTPRK, PTPRM, PTPRN, PTPRN2, PTPRO, PTPRR, PTPRS, PTPRT, PTPRU, PTPRZ1, PTRH1, PTRH2, PTRHD1, PTS, PTTG1, PTTG1IP, PTX3, PUDP, PUF60, PUM1,
PUM2, PUM3, PURA, PURB, PURG, PUS1, PUS10, PUS3, PUS7, PUS7L, PUSL1, PVALB, PVALEF, PVR, PWP1, PWP2, PWWP2A, PWWP2B, PWWP3A, PWWP3B, PXDC1, PXDN, PXDNL, PXK, PXMP2,
PXMP4, PXN, PXT1, PXYLP1, PYCARD, PYCR1, PYCR2, PYCR3, PYGB, PYGL, PYGM, PYGO1, PYGO2, PYHIN1, PYM1, PYROXD1, PYROXD2, PYURF, PYY, QARS1, QDPR, QKI, QNG1, QPCT, QPCTL,
QPRT, QRFP, QRFPR, QRICH1, QRSL1, QSER1, QSOX1, QSOX2, QTGAL, QTMAN, QTRT1, QTRT2, R3HCC1, R3HCC1L, R3HDM1, R3HDM2, R3HDM4, RAB10, RAB11A, RAB11B, RAB11FIP1, RAB11FIP2, RAB11FIP3, RAB11FIP4, RAB11FIP5,
RAB12, RAB13, RAB14, RAB15, RAB17, RAB18, RAB19, RAB1A, RAB1B, RAB20, RAB21, RAB22A, RAB23, RAB24, RAB25, RAB26, RAB27A, RAB27B, RAB28, RAB29, RAB2A, RAB2B, RAB30, RAB31, RAB32,
RAB33A, RAB33B, RAB34, RAB35, RAB36, RAB37, RAB39A, RAB39B, RAB3A, RAB3B, RAB3C, RAB3D, RAB3GAP1, RAB3GAP2, RAB3IL1, RAB3IP, RAB40B, RAB40C, RAB42, RAB43, RAB44, RAB4A, RAB4B, RAB5A, RAB5B,
RAB5C, RAB5IF, RAB6A, RAB6B, RAB6C, RAB6D, RAB7A, RAB8A, RAB8B, RAB9A, RAB9B, RABAC1, RABEP1, RABEP2, RABEPK, RABGAP1, RABGAP1L, RABGEF1, RABGGTA, RABGGTB, RABIF, RABL2A, RABL2B, RABL3, RABL6,
RAC1, RAC2, RAC3, RACGAP1, RACK1, RAD1, RAD17, RAD18, RAD21, RAD21L1, RAD23A, RAD23B, RAD50, RAD51, RAD51AP1, RAD51AP2, RAD51B, RAD51C, RAD51D, RAD52, RAD54B, RAD54L, RAD54L2, RAD9A, RAD9B,
RADIL, RADX, RAE1, RAET1E, RAET1G, RAET1L, RAF1, RAG1, RAG2, RAI1, RAI14, RALA, RALB, RALBP1, RALGAPA1, RALGAPA2, RALGAPB, RALGDS, RALGPS1, RALGPS2, RALY, RALYL, RAMAC, RAMP1, RAMP2,
RAN, RANBP1, RANBP10, RANBP17, RANBP2, RANBP3, RANBP3L, RANBP6, RANBP9, RANGAP1, RANGRF, RAP1A, RAP1B, RAP1GAP, RAP1GAP2, RAP1GDS1, RAP2A, RAP2B, RAP2C, RAPGEF1, RAPGEF2, RAPGEF3, RAPGEF4, RAPGEF5, RAPGEF6,
RAPGEFL1, RAPH1, RARA, RARB, RARG, RARRES1, RARRES2, RARS1, RARS2, RASA1, RASA2, RASA3, RASA4, RASA4B, RASAL1, RASAL2, RASAL3, RASD1, RASD2, RASEF, RASGEF1A, RASGEF1B, RASGEF1C, RASGRF1, RASGRP1,
RASGRP2, RASGRP3, RASGRP4, RASIP1, RASL10A, RASL10B, RASL11A, RASL11B, RASL12, RASSF1, RASSF10, RASSF2, RASSF3, RASSF4, RASSF5, RASSF6, RASSF7, RASSF8, RASSF9, RAVER1, RAVER2, RAX, RB1, RB1CC1, RBAK,
RBAK-RBAKDN, RBBP4, RBBP5, RBBP6, RBBP7, RBBP8, RBBP8NL, RBBP9, RBCK1, RBFA, RBFOX1, RBFOX2, RBFOX3, RBIS, RBKS, RBL1, RBL2, RBM10, RBM11, RBM12, RBM12B, RBM14, RBM15, RBM15B, RBM17,
RBM18, RBM19, RBM20, RBM22, RBM23, RBM24, RBM25, RBM26, RBM27, RBM28, RBM3, RBM33, RBM34, RBM38, RBM39, RBM4, RBM41, RBM42, RBM43, RBM45, RBM46, RBM47, RBM48, RBM4B, RBM5,
RBM6, RBM7, RBM8A, RBMS1, RBMS2, RBMS3, RBMX, RBMX2, RBMXL1, RBMXL2, RBP1, RBP2, RBP3, RBP4, RBP5, RBPJ, RBPJL, RBPMS, RBPMS2, RBSN, RBX1, RC3H1, RC3H2, RCAN1, RCAN2,
RCAN3, RCBTB1, RCBTB2, RCC1, RCC1L, RCC2, RCCD1, RCE1, RCHY1, RCL1, RCN1, RCN2, RCN3, RCOR1, RCOR2, RCOR3, RCVRN, RD3L, RDH10, RDH11, RDH12, RDH13, RDH14, RDH16, RDH5,
RDM1, RDX, REC114, REC8, RECK, RECQL, RECQL4, RECQL5, REDIC1, REELD1, REEP1, REEP2, REEP3, REEP4, REEP5, REEP6, REG1B, REG4, REL, RELA, RELB, RELCH, RELL1, RELL2, RELN,
RELT, REM2, RENBP, REPIN1, REPS1, REPS2, RER1, RERE, RERG, RESF1, RESP18, REST, RET, RETNLB, RETREG1, RETREG2, RETREG3, RETSAT, REV1, REV3L, REX1BD, REXO1, REXO2, REXO4, REXO5,
RFC1, RFC2, RFC3, RFC4, RFC5, RFESD, RFFL, RFK, RFLNA, RFNG, RFPL2, RFPL3, RFPL3S, RFT1, RFTN1, RFWD3, RFX1, RFX2, RFX3, RFX4, RFX5, RFX6, RFX7, RFXANK, RFXAP,
RGCC, RGL1, RGL2, RGL3, RGMA, RGMB, RGN, RGP1, RGPD1, RGPD2, RGPD8, RGS10, RGS12, RGS14, RGS16, RGS17, RGS18, RGS19, RGS2, RGS20, RGS22, RGS3, RGS4, RGS5, RGS6,
RGS7, RGS7BP, RGS8, RGS9, RGS9BP, RGSL1, RHAG, RHBDD1, RHBDD2, RHBDD3, RHBDF1, RHBDF2, RHBDL1, RHBDL2, RHBDL3, RHBG, RHCE, RHCG, RHD, RHEB, RHEBL1, RHEX, RHNO1, RHO, RHOA,
RHOB, RHOBTB1, RHOBTB2, RHOBTB3, RHOC, RHOD, RHOF, RHOG, RHOH, RHOJ, RHOQ, RHOT1, RHOT2, RHOU, RHOV, RHOXF1, RHPN1, RHPN2, RIBC1, RIBC2, RIC1, RIC3, RIC8A, RIC8B, RICTOR,
RIDA, RIF1, RIGI, RIIAD1, RILP, RILPL1, RILPL2, RIMBP2, RIMKLA, RIMKLB, RIMOC1, RIMS1, RIMS2, RIMS3, RIMS4, RIN1, RIN2, RIN3, RING1, RINL, RINT1, RIOK1, RIOK2, RIOK3, RIOX1,
RIOX2, RIPK1, RIPK2, RIPK4, RIPOR1, RIPOR2, RIPOR3, RIPPLY2, RIPPLY3, RIT1, RIT2, RITA1, RLBP1, RLF, RLIG1, RLIM, RLN1, RLN2, RLN3, RMC1, RMDN1, RMDN2, RMDN3, RMI1, RMI2,
RMND1, RMND5A, RMND5B, RMP64, RNASE10, RNASE11, RNASE12, RNASE4, RNASE7, RNASEH1, RNASEH2A, RNASEH2B, RNASEH2C, RNASEK, RNASEK-C17orf49, RNASEL, RNASET2, RND1, RND2, RND3, RNF10, RNF103, RNF11, RNF111, RNF112,
RNF113A, RNF114, RNF115, RNF121, RNF122, RNF123, RNF125, RNF126, RNF128, RNF13, RNF130, RNF135, RNF138, RNF139, RNF14, RNF141, RNF144A, RNF144B, RNF145, RNF146, RNF149, RNF150, RNF151, RNF152, RNF157,
RNF166, RNF167, RNF168, RNF169, RNF170, RNF175, RNF180, RNF181, RNF182, RNF183, RNF185, RNF186, RNF187, RNF19A, RNF19B, RNF2, RNF20, RNF207, RNF208, RNF212, RNF212B, RNF213, RNF214, RNF215, RNF216,
RNF217, RNF220, RNF222, RNF223, RNF224, RNF225, RNF227, RNF24, RNF25, RNF26, RNF31, RNF32, RNF34, RNF38, RNF39, RNF4, RNF40, RNF41, RNF43, RNF44, RNF5, RNF6, RNF7, RNF8, RNFT1,
RNFT2, RNGTT, RNH1, RNLS, RNMT, RNPC3, RNPEP, RNPEPL1, RNPS1, RO60, ROBO1, ROBO2, ROBO3, ROBO4, ROCK1, ROCK2, ROGDI, ROM1, ROMO1, ROPN1, ROPN1L, ROR1, ROR2, RORA, RORB,
RORC, ROS1, RP1, RP1L1, RP2, RP9, RPA1, RPA2, RPA3, RPAIN, RPAP1, RPAP2, RPAP3, RPE, RPF1, RPF2, RPGR, RPGRIP1, RPGRIP1L, RPH3A, RPH3AL, RPIA, RPL10, RPL10A, RPL10L,
RPL11, RPL12, RPL13, RPL13A, RPL14, RPL15, RPL17, RPL17-C18orf32, RPL18, RPL18A, RPL19, RPL21, RPL22, RPL22L1, RPL23, RPL23A, RPL24, RPL26, RPL26L1, RPL27, RPL27A, RPL28, RPL29, RPL3, RPL30,
RPL31, RPL32, RPL34, RPL35, RPL35A, RPL36, RPL36A, RPL36A-HNRNPH2, RPL36AL, RPL37, RPL37A, RPL38, RPL39, RPL39L, RPL3L, RPL4, RPL41, RPL5, RPL6, RPL7, RPL7A, RPL7L1, RPL8, RPL9, RPLP0,
RPLP1, RPLP2, RPN1, RPN2, RPP14, RPP21, RPP25, RPP25L, RPP30, RPP38, RPP40, RPRD1A, RPRD1B, RPRD2, RPRM, RPRML, RPS10, RPS10-NUDT3, RPS11, RPS12, RPS13, RPS14, RPS15, RPS15A, RPS16,
RPS17, RPS18, RPS19, RPS19BP1, RPS2, RPS20, RPS21, RPS23, RPS24, RPS25, RPS26, RPS27, RPS27A, RPS27L, RPS28, RPS29, RPS3, RPS3A, RPS4X, RPS4Y1, RPS5, RPS6, RPS6KA1, RPS6KA2, RPS6KA3,
RPS6KA4, RPS6KA5, RPS6KA6, RPS6KB1, RPS6KB2, RPS6KC1, RPS6KL1, RPS7, RPS8, RPS9, RPSA, RPTOR, RPUSD1, RPUSD2, RPUSD3, RPUSD4, RRAD, RRAGA, RRAGB, RRAGC, RRAGD, RRAS, RRAS2, RRBP1, RREB1,
RRM1, RRM2, RRM2B, RRN3, RRP1, RRP12, RRP15, RRP1B, RRP36, RRP7A, RRP8, RRP9, RRS1, RSAD1, RSAD2, RSBN1, RSBN1L, RSF1, RSL1D1, RSL24D1, RSPH1, RSPH14, RSPH3, RSPH4A, RSPH6A,
RSPO1, RSPO2, RSPO3, RSPO4, RSPRY1, RSRC1, RSRC2, RSRP1, RSU1, RTBDN, RTCA, RTCB, RTEL1, RTEL1-TNFRSF6B, RTF1, RTF2, RTKN, RTKN2, RTL10, RTL5, RTL6, RTL8A, RTL8B, RTL8C, RTL9,
RTN1, RTN2, RTN3, RTN4, RTN4IP1, RTN4R, RTN4RL1, RTN4RL2, RTP5, RTRAF, RTTN, RUBCN, RUBCNL, RUFY1, RUFY2, RUFY3, RUFY4, RUMY1, RUMY2, RUNDC1, RUNDC3A, RUNDC3B, RUNX1, RUNX1T1, RUNX2,
RUNX3, RUSC1, RUSC2, RUSF1, RUVBL1, RUVBL2, RWDD1, RWDD2A, RWDD2B, RWDD3, RWDD4, RXFP1, RXFP2, RXFP3, RXFP4, RXRA, RXRB, RXRG, RXYLT1, RYBP, RYK, RYR1, RYR2, RYR3, S100A1,
S100A10, S100A11, S100A13, S100A14, S100A16, S100A2, S100A3, S100A4, S100A5, S100A6, S100A7, S100A7A, S100A8, S100A9, S100B, S100P, S100PBP, S100Z, S1PR1, S1PR2, S1PR3, S1PR4, S1PR5, SAA1, SAA2,
SAA2-SAA4, SAAL1, SAC3D1, SACK1A, SACK1B, SACK1D, SACK1E, SACK1F, SACK1G, SACK1H, SACM1L, SACS, SAE1, SAFB, SAFB2, SALL1, SALL2, SALL3, SALL4, SAMD10, SAMD11, SAMD12, SAMD13, SAMD14, SAMD15,
SAMD3, SAMD4A, SAMD4B, SAMD5, SAMD8, SAMD9, SAMHD1, SAMM50, SAMTOR, SANBR, SAP130, SAP18, SAP30, SAP30BP, SAP30L, SAPCD2, SAR1A, SAR1B, SARAF, SARDH, SARM1, SARNP, SARS1, SARS2, SART1,
SART3, SASH1, SASS6, SAT1, SAT2, SATB1, SATB2, SATL1, SAV1, SAXO1, SAXO2, SAXO4, SAXO5, SAXO6, SAYSD1, SBDS, SBF1, SBF2, SBK1, SBK2, SBNO1, SBNO2, SBSN, SBSPON, SC5D,
SCAF1, SCAF11, SCAF4, SCAF8, SCAI, SCAMP1, SCAMP2, SCAMP3, SCAMP4, SCAMP5, SCAND1, SCAND3, SCAP, SCAPER, SCARA3, SCARA5, SCARB1, SCARB2, SCARF1, SCARF2, SCCPDH, SCD, SCD5, SCEL, SCFD1,
SCFD2, SCG2, SCG3, SCG5, SCGB1A1, SCGB1D2, SCGB1D4, SCGB2A1, SCGB2A2, SCGB2B2, SCGN, SCHIP1, SCIN, SCLT1, SCLY, SCMH1, SCML1, SCML2, SCML4, SCN10A, SCN11A, SCN1B, SCN3A, SCN3B, SCN4A,
SCN4B, SCN5A, SCN7A, SCN8A, SCN9A, SCNM1, SCNN1A, SCNN1B, SCNN1D, SCNN1G, SCO1, SCO2, SCOC, SCP2, SCPEP1, SCRIB, SCRN1, SCRN2, SCRN3, SCRT1, SCTR, SCUBE1, SCUBE2, SCUBE3, SCYL1,
SCYL2, SCYL3, SDAD1, SDC1, SDC2, SDC3, SDC4, SDCBP, SDCBP2, SDCCAG8, SDE2, SDF2, SDF2L1, SDF4, SDHA, SDHAF1, SDHAF2, SDHAF3, SDHAF4, SDHB, SDHC, SDHD, SDK1, SDK2, SDR16C5,
SDR39U1, SDR42E1, SDS, SDSL, SEC11A, SEC11C, SEC13, SEC14L1, SEC14L2, SEC14L5, SEC16A, SEC16B, SEC22A, SEC22B, SEC22C, SEC23A, SEC23B, SEC23IP, SEC24A, SEC24B, SEC24C, SEC24D, SEC31A, SEC31B, SEC61A1,
SEC61A2, SEC61B, SEC61G, SEC62, SEC63, SECISBP2, SECISBP2L, SECTM1, SEH1L, SEL1L, SEL1L2, SEL1L3, SELENBP1, SELENOF, SELENOH, SELENOI, SELENOK, SELENOM, SELENON, SELENOO, SELENOP, SELENOS, SELENOT, SELENOW, SELL,
SEM1, SEMA3A, SEMA3B, SEMA3C, SEMA3D, SEMA3E, SEMA3F, SEMA3G, SEMA4A, SEMA4B, SEMA4C, SEMA4D, SEMA4F, SEMA4G, SEMA5A, SEMA5B, SEMA6A, SEMA6B, SEMA6C, SEMA6D, SEMA7A, SENP1, SENP2, SENP3, SENP3-EIF4A1,
SENP5, SENP6, SENP7, SENP8, SEPHS1, SEPHS2, SEPSECS, SEPTIN1, SEPTIN10, SEPTIN11, SEPTIN12, SEPTIN2, SEPTIN3, SEPTIN4, SEPTIN5, SEPTIN6, SEPTIN7, SEPTIN8, SEPTIN9, SERAC1, SERBP1, SERF2, SERGEF, SERHL2, SERINC1,
SERINC2, SERINC3, SERINC4, SERINC5, SERP1, SERP2, SERPINA1, SERPINA10, SERPINA5, SERPINA6, SERPINB1, SERPINB5, SERPINB6, SERPINB8, SERPINB9, SERPIND1, SERPINE1, SERPINE2, SERPINE3, SERPINF1, SERPINH1, SERPINI1, SERTAD1, SERTAD2, SERTAD3,
SERTAD4, SESN1, SESN2, SESN3, SESTD1, SET, SETBP1, SETD1A, SETD1B, SETD2, SETD3, SETD4, SETD5, SETD6, SETD7, SETD9, SETDB1, SETDB2, SETMAR, SETX, SEZ6, SEZ6L2, SF1, SF3A1, SF3A2,
SF3A3, SF3B1, SF3B2, SF3B3, SF3B4, SF3B5, SF3B6, SFI1, SFMBT1, SFMBT2, SFN, SFPQ, SFR1, SFRP1, SFRP4, SFSWAP, SFT2D1, SFT2D2, SFT2D3, SFTPB, SFTPC, SFTPD, SFXN1, SFXN2, SFXN3,
SFXN4, SFXN5, SGCA, SGCB, SGCE, SGF29, SGIP1, SGK1, SGK2, SGK3, SGMS1, SGMS2, SGO1, SGO2, SGPL1, SGPP1, SGPP2, SGSH, SGSM1, SGSM2, SGSM3, SGTA, SGTB, SH2B1, SH2B2,
SH2B3, SH2D2A, SH2D3A, SH2D3C, SH2D4A, SH2D4B, SH2D5, SH2D6, SH2D7, SH3BGR, SH3BGRL, SH3BGRL2, SH3BGRL3, SH3BP1, SH3BP2, SH3BP4, SH3BP5, SH3BP5L, SH3D19, SH3GL1, SH3GL2, SH3GL3, SH3GLB1, SH3GLB2, SH3KBP1,
SH3PXD2A, SH3PXD2B, SH3RF1, SH3RF2, SH3RF3, SH3TC1, SH3TC2, SH3YL1, SHANK1, SHANK2, SHARPIN, SHB, SHBG, SHC1, SHC2, SHC3, SHC4, SHCBP1, SHCBP1L, SHD, SHE, SHF, SHFL, SHH, SHISA2,
SHISA3, SHISA4, SHISA5, SHISA6, SHISA7, SHISA8, SHISA9, SHISAL1, SHISAL2A, SHISAL2B, SHKBP1, SHLD1, SHLD2, SHLD3, SHMT1, SHMT2, SHOC1, SHOC2, SHOX, SHOX2, SHPK, SHPRH, SHQ1, SHROOM1, SHROOM2,
SHROOM3, SHTN1, SIAE, SIAH1, SIAH2, SIAH3, SIDT1, SIDT2, SIGIRR, SIGLEC1, SIGLEC10, SIGLEC15, SIGLEC6, SIGMAR1, SIK2, SIK3, SIKE1, SIL1, SIM1, SIM2, SIMC1, SIN3A, SIN3B, SINHCAF, SIPA1,
SIPA1L1, SIPA1L2, SIPA1L3, SIRAL1, SIRAL2, SIRPA, SIRPB2, SIRPD, SIRPG, SIRT1, SIRT2, SIRT3, SIRT4, SIRT5, SIRT6, SIRT7, SIT1, SIVA1, SIX1, SIX2, SIX3, SIX4, SIX5, SIX6, SKA1,
SKA2, SKA3, SKAP1, SKAP2, SKI, SKIC2, SKIC3, SKIC8, SKIDA1, SKIL, SKOR1, SKOR2, SKP1, SKP2, SLA, SLA2, SLAIN1, SLAIN2, SLAMF9, SLBP, SLC10A3, SLC10A4, SLC10A7, SLC11A2, SLC12A1,
SLC12A2, SLC12A4, SLC12A5, SLC12A6, SLC12A7, SLC12A8, SLC12A9, SLC13A3, SLC13A4, SLC13A5, SLC14A1, SLC14A2, SLC15A1, SLC15A2, SLC15A3, SLC15A4, SLC15A5, SLC16A1, SLC16A10, SLC16A13, SLC16A14, SLC16A2, SLC16A3, SLC16A5, SLC16A6,
SLC16A7, SLC16A8, SLC16A9, SLC17A2, SLC17A3, SLC17A5, SLC17A6, SLC17A7, SLC17A8, SLC17A9, SLC18B1, SLC19A1, SLC19A2, SLC19A3, SLC1A1, SLC1A2, SLC1A3, SLC1A4, SLC1A5, SLC1A7, SLC20A1, SLC20A2, SLC22A1, SLC22A10, SLC22A11,
SLC22A12, SLC22A14, SLC22A15, SLC22A16, SLC22A17, SLC22A2, SLC22A23, SLC22A3, SLC22A31, SLC22A4, SLC22A5, SLC22A6, SLC22A9, SLC23A1, SLC23A2, SLC24A1, SLC24A3, SLC24A4, SLC24A5, SLC25A1, SLC25A10, SLC25A11, SLC25A12, SLC25A13, SLC25A14,
SLC25A15, SLC25A16, SLC25A17, SLC25A18, SLC25A19, SLC25A2, SLC25A20, SLC25A21, SLC25A22, SLC25A23, SLC25A24, SLC25A25, SLC25A26, SLC25A27, SLC25A28, SLC25A29, SLC25A3, SLC25A30, SLC25A32, SLC25A33, SLC25A34, SLC25A35, SLC25A36, SLC25A37, SLC25A38,
SLC25A39, SLC25A4, SLC25A40, SLC25A42, SLC25A43, SLC25A44, SLC25A45, SLC25A46, SLC25A48, SLC25A5, SLC25A51, SLC25A53, SLC25A6, SLC26A1, SLC26A11, SLC26A2, SLC26A4, SLC26A5, SLC26A6, SLC26A7, SLC26A9, SLC27A1, SLC27A2, SLC27A3, SLC27A4,
SLC27A5, SLC27A6, SLC28A1, SLC29A1, SLC29A2, SLC29A3, SLC29A4, SLC2A1, SLC2A10, SLC2A11, SLC2A12, SLC2A13, SLC2A14, SLC2A2, SLC2A3, SLC2A4, SLC2A4RG, SLC2A5, SLC2A6, SLC2A8, SLC2A9, SLC30A1, SLC30A10, SLC30A3, SLC30A4,
SLC30A5, SLC30A6, SLC30A7, SLC30A8, SLC30A9, SLC31A1, SLC31A2, SLC32A1, SLC33A1, SLC33A2, SLC34A1, SLC35A1, SLC35A2, SLC35A3, SLC35A4, SLC35A5, SLC35B1, SLC35B2, SLC35B3, SLC35B4, SLC35C1, SLC35D1, SLC35D2, SLC35D3, SLC35D4,
SLC35E1, SLC35E2A, SLC35E2B, SLC35E3, SLC35E4, SLC35F1, SLC35F2, SLC35F3, SLC35F4, SLC35F5, SLC35F6, SLC35G1, SLC35G2, SLC35G6, SLC35H1, SLC36A1, SLC36A4, SLC37A1, SLC37A2, SLC37A3, SLC38A1, SLC38A10, SLC38A11, SLC38A12, SLC38A2,
SLC38A3, SLC38A4, SLC38A5, SLC38A6, SLC38A7, SLC38A8, SLC38A9, SLC39A1, SLC39A10, SLC39A11, SLC39A12, SLC39A13, SLC39A14, SLC39A3, SLC39A4, SLC39A6, SLC39A7, SLC39A8, SLC39A9, SLC3A2, SLC40A1, SLC41A1, SLC41A2, SLC41A3, SLC43A1,
SLC43A2, SLC43A3, SLC44A1, SLC44A2, SLC44A3, SLC44A4, SLC44A5, SLC45A2, SLC45A3, SLC45A4, SLC46A1, SLC46A2, SLC46A3, SLC47A1, SLC47A2, SLC48A1, SLC49A3, SLC49A4, SLC4A10, SLC4A11, SLC4A1AP, SLC4A2, SLC4A3, SLC4A4, SLC4A5,
SLC4A7, SLC4A8, SLC4A9, SLC50A1, SLC51A, SLC52A1, SLC52A2, SLC52A3, SLC5A1, SLC5A10, SLC5A11, SLC5A2, SLC5A3, SLC5A5, SLC5A6, SLC5A7, SLC5A9, SLC60A1, SLC60A2, SLC61A1, SLC66A1, SLC66A1LP, SLC66A2, SLC66A3, SLC67A1,
SLC67A1-AS, SLC67A2, SLC68A1, SLC6A1, SLC6A11, SLC6A12, SLC6A13, SLC6A15, SLC6A16, SLC6A17, SLC6A19, SLC6A2, SLC6A3, SLC6A4, SLC6A6, SLC6A7, SLC6A8, SLC6A9, SLC71A1, SLC71A2, SLC71A3P, SLC75A1, SLC7A1, SLC7A10, SLC7A11,
SLC7A13, SLC7A14, SLC7A2, SLC7A5, SLC7A6, SLC7A6OS, SLC7A7, SLC7A8, SLC7A9, SLC8A1, SLC8A2, SLC8A3, SLC8B1, SLC9A1, SLC9A2, SLC9A3, SLC9A5, SLC9A6, SLC9A7, SLC9A8, SLC9A9, SLC9B1, SLC9B2, SLC9D1, SLCO1A2,
SLCO2A1, SLCO2B1, SLCO3A1, SLCO4A1, SLCO4C1, SLCO5A1, SLF1, SLF2, SLFN11, SLFN12, SLFN12L, SLFN13, SLFN14, SLFN5, SLFNL1, SLIRP, SLIRP-OT1, SLIT1, SLIT2, SLIT3, SLITRK3, SLITRK4, SLITRK5, SLITRK6, SLK,
SLMAP, SLN, SLPI, SLTM, SLU7, SLURP2, SLX4, SLX4IP, SLX9, SMAD1, SMAD2, SMAD3, SMAD4, SMAD5, SMAD6, SMAD7, SMAD9, SMAGP, SMAP1, SMAP2, SMARCA1, SMARCA2, SMARCA4, SMARCA5, SMARCAD1,
SMARCAL1, SMARCB1, SMARCC1, SMARCC2, SMARCD1, SMARCD2, SMARCD3, SMARCE1, SMC1A, SMC1B, SMC2, SMC3, SMC4, SMC5, SMC6, SMCHD1, SMCO1, SMCO4, SMCR8, SMDT1, SMG1, SMG5, SMG6, SMG7, SMG8,
SMG9, SMIM1, SMIM10, SMIM10L1, SMIM10L2A, SMIM10L2B, SMIM12, SMIM13, SMIM14, SMIM15, SMIM17, SMIM19, SMIM20, SMIM22, SMIM24, SMIM26, SMIM29, SMIM30, SMIM31, SMIM32, SMIM36, SMIM5, SMIM7, SMIM8, SMKR1,
SMLR1, SMN1, SMNDC1, SMO, SMOC1, SMOC2, SMOX, SMPD1, SMPD2, SMPD3, SMPD4, SMPDL3A, SMPDL3B, SMS, SMTN, SMTNL2, SMU1, SMUG1, SMURF1, SMURF2, SMYD2, SMYD3, SMYD4, SMYD5, SNAI1,
SNAI2, SNAI3, SNAP23, SNAP25, SNAP29, SNAP47, SNAP91, SNAPC1, SNAPC2, SNAPC3, SNAPC4, SNAPC5, SNAPIN, SNCA, SNCAIP, SNCB, SNCG, SND1, SNED1, SNF8, SNIP1, SNN, SNORC, SNPH, SNRK,
SNRNP200, SNRNP25, SNRNP27, SNRNP35, SNRNP40, SNRNP48, SNRNP70, SNRPA, SNRPA1, SNRPB, SNRPB2, SNRPC, SNRPD1, SNRPD2, SNRPD3, SNRPE, SNRPF, SNRPG, SNRPN, SNTA1, SNTB1, SNTB2, SNTG1, SNTG2, SNU13,
SNUPN, SNURF, SNW1, SNX1, SNX10, SNX11, SNX12, SNX13, SNX14, SNX15, SNX16, SNX17, SNX18, SNX19, SNX2, SNX21, SNX22, SNX24, SNX25, SNX27, SNX29, SNX3, SNX30, SNX31, SNX32,
SNX33, SNX4, SNX5, SNX6, SNX7, SNX8, SNX9, SOAT1, SOBP, SOCS1, SOCS2, SOCS3, SOCS4, SOCS5, SOCS6, SOCS7, SOD1, SOD2, SOD3, SOHLH2, SON, SORBS1, SORBS2, SORBS3, SORCS1,
SORCS2, SORD, SORL1, SORT1, SOS1, SOS2, SOSTDC1, SOWAHA, SOWAHB, SOWAHC, SOWAHD, SOX11, SOX12, SOX13, SOX14, SOX18, SOX2, SOX21, SOX3, SOX4, SOX5, SOX6, SOX7, SOX8, SOX9,
SP1, SP100, SP110, SP140, SP140L, SP2, SP3, SP4, SP5, SP6, SP7, SP8, SP9, SPA17, SPACA5, SPACA6, SPACA7, SPACA9, SPACDR, SPAG1, SPAG16, SPAG17, SPAG4, SPAG5, SPAG6,
SPAG7, SPAG8, SPAG9, SPANXA1, SPARC, SPART, SPAST, SPATA1, SPATA13, SPATA16, SPATA17, SPATA18, SPATA19, SPATA2, SPATA20, SPATA24, SPATA2L, SPATA31A6, SPATA31G1, SPATA31H1, SPATA32, SPATA33, SPATA4, SPATA46, SPATA6,
SPATA6L, SPATA7, SPATA9, SPATC1, SPATC1L, SPATS2, SPATS2L, SPC24, SPC25, SPCS1, SPCS2, SPCS3, SPDEF, SPDL1, SPDYA, SPDYC, SPECC1, SPECC1L, SPEF1, SPEF2, SPEG, SPEM1, SPEM2, SPEN, SPESP1,
SPG11, SPG21, SPG7, SPHK1, SPHK2, SPI1, SPIB, SPIC, SPICE1, SPIDR, SPIN1, SPIN2B, SPIN3, SPIN4, SPINDOC, SPINK2, SPINK4, SPINK8, SPINT1, SPINT2, SPINT3, SPIRE1, SPIRE2, SPMAP2L, SPMIP10,
SPMIP2, SPMIP4, SPMIP5, SPMIP6, SPMIP8, SPNS1, SPNS2, SPNS3, SPO11, SPOCD1, SPOCK1, SPOCK2, SPOCK3, SPON2, SPOP, SPOPL, SPOUT1, SPP1, SPPL2A, SPPL2B, SPPL3, SPR, SPRED1, SPRED2, SPRED3

Transcription factor: E2F1 (E2F transcription factor 1)
